# TFAP2E (transcription factor AP-2 epsilon)

Organism: Homo sapiens
Source: ChEA3 tissue library, endocrine glands
Content: genes co-expressed with the factor in samples of this tissue

Co-expressed genes (300):
KYAT1 AOC2 OVGP1 RP11-14I17.1 RNF114 PPP1R15A MAP3K19 GPC5 WDR49 DLX2 AKAP17BP LINGO3 ZNF878 PPT1 MYSM1 ATG14 UBR4 ADCY10 NEU1 POLR3D MARK2P17 ZNF35 ZNF670 CHRM4 KRT18P4
SLC23A1 ADAM11 GLA LSMEM1 RLF GHC-602D8.2 SPATA25 MEP1B POU4F3 MIA CTD-2540L5.9 TET3 ZNF207 PDC LRRC37A15P LY96 DPPA2P2 CLDN19 FTH1P15 SNX32 CBL GALR2 TMED7-TICAM2 MAP7D2 LYPD1
ATP6V0D1 PUM1 ADNP2 ZNF473 RP11-529H22.1 OSTM1 ILRUN ZNF300 FREY1 IQCJ RP11-456P18.2 TAF9 MXD1 CBARP SBNO1 SNX8 MTND5P26 SACK1G ADAM20 SRP72P2 ELK1 CTD-2114J12.1 ODC1 WDR26 CTD-2410N18.5
CBX5P1 TMEM38B PEA15 MEX3C SIRT1 RELT ADAM21 ATP6V0E1 CCDC17 SLC7A5P1 AP5Z1 MARK2P8 REC114 SLC7A5P2 CDK5R1 POFUT2 PPM1AP1 RPL12P24 ERF RP11-156P1.2 RP1-232L22__A.1 COX6A1P2 LAMP2 NUFIP2 GBA1
ZFYVE26 TRHR KPNA4 THOC6 VDAC2P4 AMH MIMS1 DVL2 TRPM7 USP36 CCNT1 NUTM2E SEC61A2 OSBPL8 LCORL SMCR8 HMGB1P14 SNAI1 DOHH M6PR MAFG GEM DNA2 UBXN7 HIF1A
AC005559.3 PAQR3 ZBTB11 C9orf153 GNL2 MTND4P32 DRC2 RP11-382M14.1 ELL LRRC66 RPL7AP65 GPR176 POU1F1 CD300LB ZFYVE1 RBM27 RP11-393I2.2 ZSCAN20 CLK3P2 MARK3P3 ZNF654 OR11M1P ZNF317 RP11-417N10.3 SNAPC1
SPATA31F1 RP11-392O18.2 HEXB RP11-18B3.3 OR7E100P RP11-767N6.2 TOR1B TAF5 C2orf66 ALKBH1 APC2 TSC1 NFKBIB MEX3B WNT16 CABLES2 CTSA LRTM3 EIF5 MIPEPP1 CELF1 CREBRF FOXD1 RASAL2 PPP2R2A
CLCF1 SLC3A2 RP11-468O2.1 TEX10 TMBIM6 RPS2P1 GPATCH3 CDCP2 NHLH1 EIF3FP1 RAB3B GAPVD1 GOLGA6D GAD2 PLD6 OR2W6P TUFT1 NEMP1 ZNF281 CTNS SLC35A2 RP11-737O24.3 PRR35 GRM2 ATG12
NUP58 AL022344.2 LGALS8 RP11-320L11.2 RBM19 MTCYBP32 RAB8B KHDC4 SCYL2 TAS2R9 TEAD1 MRPS15P1 ARL5B MED1 FNDC11 TCF24 CNTF SLC10A5P1 ZNF695 B3GNT5 RP11-18B3.2 NIPA2P4 REM2 AC006355.3 FBXO28
LZTFL1 UAP1L1 SEC24A SLC25A44 RP11-727F15.14 MOB1A QSOX2 TMPRSS15 RPL21P121 CHD1 EAF1 ZNF322P1 SOCS4 PPM1D MAGEA3 CDK2 RP11-536L3.4 OR2B2 OR2L13 TAF4B RP11-723O4.3 TRPC4 AL365181.1 RP3-391O22.3 VAC14
RBM15 CEP295NL SIX4 TRMT61A ULBP2 CCDC83 IFRD1 RP11-212D19.5 NFIL3 RRAGD AC004945.1 TNFSF9 PLAGL2 MAGEA2 C5orf34 PSMA2P1 PRNP FAM186B RP11-753G20.2 DIAPH3 RP11-361M10.3 CTD-2561J22.2 FAM53C GPR79P CTU1
MARK2P6 TXLNG RPL7P28 AMDHD2 GPBP1L1 RAD18 AL590235.1 DDX27 INTS2 HRH1 RBM24 NOC2L IQCJ-SCHIP1 CSAG2 KLHL26 HNRNPC ETF1 CH17-260O16.1 GNRH1 UBE2S SDAD1P1 RRAGC AC009022.1 OR2B6 KRT8P29
